Transcription factor: ZBTB47 (zinc finger and BTB domain containing 47)
Species: Homo sapiens
Database: ChEA3 tissue library, breast
Content: genes co-expressed with the factor in samples of this tissue

Co-expressed genes (300):
EHD2, ADGRA2, ARHGEF40, ENG, ZCCHC24, HSPG2, LRP1, ZDHHC1, CTIF, SYNPO, CD248, LAMB2, HSPA12B, C1QTNF1, CYB5R3, ANGPTL2, SKI, CYGB, SEMA3G, TNS1, AC255361.1, RASIP1, ITGA7, TNS2, AOC3,
DCHS1, KANK3, PLEKHM2, VWF, AL513122.2, MRGPRF, SLC12A4, SNTA1, NPR1, MCAM, COL4A2, CDH5, KANK2, TIE1, APBB1, HSPB6, PDGFRB, PALM, PKDCC, EFEMP2, TCN2, ARHGEF17, SORBS3, ABL1, CAVIN1,
LTBP4, ROBO4, DLL4, WDR81, NUCB1, TRIM8, PNPLA2, ARHGEF15, FNDC4, EMILIN1, LIMS2, ACVRL1, SUN2, TFE3, TBX15, NOTCH4, PLPP1, MYO1C, H6PD, RUSC2, SELENON, RAB3IL1, PALM2AKAP2, TGFB1I1, HIC1,
PLEKHA4, EBF1, JCAD, TEK, TNXB, ARAP3, TLN1, COL6A1, HYAL2, CLDN5, PIP5K1C, PDE2A, PLIN1, PHLDB1, AQP1, LMOD1, COL6A2, EPAS1, CLEC14A, PLVAP, GPX3, ECE1, RETSAT, SLIT3, ITIH5,
MOCS1, PCDH12, BOK, PNMA8B, DDR2, ADD1, MAP7D1, MGAT1, LPL, ADCY4, CIC, SCAP, ADRA2A, ADAMTS5, SCN4B, PTPRM, MGLL, RPS6KA2, FES, DIPK2B, LTBP3, ITSN1, ARHGAP31, SORBS1, SIK2,
GJA4, TK2, CD300LG, PLD3, DENND5A, NFIC, CNRIP1, PTPRB, SOX18, FBLN2, RP11-958N24.1, LIPE, WDTC1, DEPP1, ZNF358, ACACB, ZNF423, GPD1, TMEM204, CD81, ADAM33, TRARG1, CCDC80, ARHGEF25, GIMAP6,
MXRA8, SLC39A13, STAB1, DGAT2, SERPINF1, PCOLCE, CAMTA2, TBKBP1, GLIS2, MXRA7, ACADS, CBX7, PLPP7, TIMP2, CSPG4, SCARF2, LZTS2, HDAC5, RAB11FIP5, PTPRS, TNFSF12, MAP3K6, HECTD3, PDZRN3, PTH1R,
NLRX1, EGFL7, GNAI2, PLIN4, EVC, SPTBN1, CPXM2, NPR2, PPM1F, TGFBR2, NCKAP5L, LRP5, GSN, DAAM2, C1R, GDPD5, AP2A2, SH2D3C, AGPAT2, GNA11, KCNIP2, CCDC69, ZYX, SCRN2, ADGRL4,
ASPNAT, HSPB7, ADAMTS2, USP19, CIDEC, CFD, PLEKHO2, CD34, GALNT15, LAMA4, VEGFB, PEAR1, NOTCH3, DPT, PPP1R12C, AQP7, IP6K1, COL4A1, FHL1, VAT1, KDR, SCARA5, GYG2, PARP3, TSHZ3,
NBL1, MED16, AFAP1L1, NID1, HSPB2-C11orf52, C14orf180, PML, MYL9, PTPN23, LMF2, MEGF8, COL5A3, GAS6, HDAC7, RAMP2, PARVA, CLIP2, ECM2, ZNF865, ZBTB4, MAP1S, COL18A1, CHRDL1, LDB2, SRPX,
ADIPOQ, MFAP4, MRAS, CD93, NOS3, MMP2, RCN3, SOCS3, NISCH, EML3, FKBP8, RERE, FLT4, ZC3H7B, ZFTA, CIDEA, CD36, ADCY3, EXOC3L1, SCN4A, BAP1, NACAD, NATD1, DAB2IP, CD99L2,
RAPGEF1, DOCK6, MAP4, PCBP4, STAT5A, PC, ENPP2, PALD1, LRP3, TMEM184B, LEP, EGFLAM, FCGRT, MIER2, GPIHBP1, C1RL, PODN, COL15A1, SPARCL1, SLC27A1, GPAM, PHC2, RASL12, MRC2, POLRMT
